Organism: Rattus norvegicus
Source: Alliance of Genome Resources disease annotations
Evidence codes: IEA electronic annotation

Associated genes (1):
- Vps33b (VPS33B, late endosome and lysosome associated): implicated via orthology, IEA based on VPS33B (Hsa)

Disease: arthrogryposis, renal dysfunction, and cholestasis 1
An arthrogryposis, renal dysfunction, and cholestasis that has material basis in homozygous or compound heterozygous mutation in VPS33B on 15q26.1.
Identifier: DOID:0111353
Synonyms: ARCS1; biliary malformation with renal tubular insufficiency; cholestatic jaundice and renal tubular insufficiency; Lutz-Richner-Landolt syndrome; renal tubular insufficiency, cholestatic jaundice, and multiple congenital anomalies
Parent terms: is a ARC syndrome; is a Jaundice; is a Multiple Abnormalities
